Organism: Macaca mulatta
Source: Gene Ontology annotations
Aspect: biological process
Evidence codes: IBA biological aspect of ancestor; IEA electronic annotation

Genes annotated directly (3):
- F6SX23: involved in, IBA
- SDE2 (SDE2 telomere maintenance homolog): involved in, IEA
- TSR1 (TSR1 ribosome maturation factor): involved in, IBA

Further genes annotated to more specific terms (19):
ABT1, FCF1, RPP40, RRP9, NOL9, PDCD11, RPS21, A0A5F8ACZ9, TBL3, UTP18, BOP1, NOP9, RRS1, POP1, RCL1, NOC4L, KRI1, UTP23, UTP20

GO term: endonucleolytic cleavage of tricistronic rRNA transcript (SSU-rRNA, 5.8S rRNA, LSU-rRNA)
Endonucleolytic cleavage of a pre-rRNA molecule originally produced as a tricistronic rRNA transcript that contains the Small SubUnit (SSU) rRNA, the 5.8S rRNA, and the Large SubUnit (LSU) rRNA, in that order, from 5' to 3' along the primary transcript. Primary ribosomal RNA transcripts with three genes, in this order, are produced in the nuclei of many eukaryotic species, including S. cerevisiae.
Identifier: GO:0000479
Parent terms: is a rRNA processing
Child terms with annotated genes: endonucleolytic cleavage in ITS1 to separate SSU-rRNA from 5.8S rRNA and LSU-rRNA from tricistronic rRNA transcript (SSU-rRNA, 5.8S rRNA, LSU-rRNA) (10); cleavage in ITS2 between 5.8S rRNA and LSU-rRNA of tricistronic rRNA transcript (SSU-rRNA, 5.8S rRNA, LSU-rRNA) (3); endonucleolytic cleavage to generate mature 3'-end of SSU-rRNA from (SSU-rRNA, 5.8S rRNA, LSU-rRNA) (1); endonucleolytic cleavage to generate mature 5'-end of SSU-rRNA from (SSU-rRNA, 5.8S rRNA, LSU-rRNA) (5); endonucleolytic cleavage in 5'-ETS of tricistronic rRNA transcript (SSU-rRNA, 5.8S rRNA, LSU-rRNA) (8)
